# MP_INCREASED_BRAIN_ENZYME_COENZYME_ACTIVITY

Organism: Mus musculus
Source: MSigDB 2026.2.Mm, Mammalian Phenotype Ontology

elevated ability of any enzyme or their cofactors, to act as catalysts to induce chemical changes in other substances in the brain

Members (8):
- Atp1a3 (ATPase, Na+/K+ transporting, alpha 3 polypeptide)
- Atp7a (ATPase, copper transporting, alpha polypeptide)
- Cacna1a (calcium channel, voltage-dependent, P/Q type, alpha 1A subunit)
- Cln3 (CLN3 lysosomal/endosomal transmembrane protein, battenin)
- Cpeb2 (cytoplasmic polyadenylation element binding protein 2)
- Gfm1 (G elongation factor, mitochondrial 1)
- Otc (ornithine transcarbamylase)
- Slc18a2 (solute carrier family 18 (vesicular monoamine), member 2)

Exact source: MP:0014961
